Transcription factor: Rrp6
Species: Drosophila melanogaster
Database: TransmiR v3, ChIP-seq

Level 1: binding at a predicted promoter (46):
dme-let-7, dme-mir-10, dme-mir-100, dme-mir-1010, dme-mir-1012, dme-mir-1013, dme-mir-1015, dme-mir-10404, dme-mir-12, dme-mir-125, dme-mir-13a, dme-mir-13b-1, dme-mir-2283, dme-mir-2493, dme-mir-2500, dme-mir-281-1, dme-mir-281-2, dme-mir-283, dme-mir-2c, dme-mir-304, dme-mir-308, dme-mir-315, dme-mir-33, dme-mir-3644, dme-mir-4913,
dme-mir-4918, dme-mir-4949, dme-mir-4962, dme-mir-4964, dme-mir-4969, dme-mir-4971, dme-mir-4973, dme-mir-4977, dme-mir-4980, dme-mir-7, dme-mir-9369, dme-mir-9374, dme-mir-9376, dme-mir-9379, dme-mir-9380, dme-mir-966, dme-mir-972, dme-mir-973, dme-mir-974, dme-mir-995, dme-mir-999
